Organism: Xenopus laevis
Source: Xenbase phenotype annotations

Genes whose perturbation gives this phenotype (3):
- prickle3.L (prickle homolog 3 L homeolog): mRNA injection PMID:27062996
- wnt8b.L (Wnt family member 8B L homeolog): mRNA injection PMID:9188756
- wnt8b.S (Wnt family member 8B S homeolog): mRNA injection PMID:9188756

Phenotype: decreased length of archenteron
Decreased length or shortening of the archenteron.
Identifier: XPO:0103562
Synonyms: short archenteron
